# Sf1

Organism: Mus musculus
Source: miEAA, NPInter mature

microRNAs (22):
- mmu-miR-103-3p
- mmu-miR-107-3p
- mmu-miR-155-5p
- mmu-miR-187-3p
- mmu-miR-1894-3p
- mmu-miR-1906
- mmu-miR-1962
- mmu-miR-1982-3p
- mmu-miR-199a-5p
- mmu-miR-199b-5p
- mmu-miR-326-3p
- mmu-miR-330-5p
- mmu-miR-342-3p
- mmu-miR-343
- mmu-miR-3472
- mmu-miR-362-5p
- mmu-miR-377-3p
- mmu-miR-485-5p
- mmu-miR-486a-5p
- mmu-miR-493-3p
- mmu-miR-500-3p
- mmu-miR-7239-3p
